Organism: Homo sapiens
Source: Enrichr library DSigDB
Set type: genes related to a drug: targets, kinase assay hits, perturbation signatures and literature links
Resource: http://tanlab.ucdenver.edu/DSigDB/DSigDBv1.0/

Genes (16):
- ABCB1 (ATP binding cassette subfamily B member 1)
- AR (androgen receptor)
- CCL2 (C-C motif chemokine ligand 2)
- CCL3 (C-C motif chemokine ligand 3)
- CCL4 (C-C motif chemokine ligand 4)
- CCL5 (C-C motif chemokine ligand 5)
- CXCL8 (C-X-C motif chemokine ligand 8)
- CYP19A1 (cytochrome P450 family 19 subfamily A member 1)
- GMNN (geminin DNA replication inhibitor)
- IL6R (interleukin 6 receptor)
- MAPT (microtubule associated protein tau)
- PTGER2 (prostaglandin E receptor 2)
- TDP1 (tyrosyl-DNA phosphodiesterase 1)
- TP53 (tumor protein p53)
- USP1 (ubiquitin specific peptidase 1)
- VEGFA (vascular endothelial growth factor A)

Gene list: alexidine CTD 00000048
